GO Biological Process Annotations 2025
Organism: Homo sapiens
Source: Harmonizome
curated annotations of genes with biological processes

## endocardial cushion to mesenchymal transition
A transition where an endocardial cushion cell loses apical/basolateral polarity, severs intercellular adhesive junctions, degrades basement membrane components and becomes a migratory mesenchymal cell. (Gene Ontology, GO_0090500)
Genes: ACVRL1, EFNA1, ENG, HAS2

## regulation of melanocyte differentiation
Any process that modulates the frequency, rate or extent of melanocyte differentiation. (Gene Ontology, GO_0045634)
Genes: ZEB2

## positive regulation of T cell costimulation
Any process that activates or increases the frequency, rate or extent of T cell costimulation. (Gene Ontology, GO_2000525)
Genes: CCR7, TNFSF4

## progesterone biosynthetic process
The chemical reactions and pathways resulting in the formation of progesterone, a steroid hormone produced in the ovary which prepares and maintains the uterus for pregnancy. Also found in plants. (Gene Ontology, GO_0006701)
Genes: FSHB, LHB, SYCP2

## response to vasopressin
Genes: ADCY6, SCNN1A, SCNN1B, SCNN1D, SCNN1G

## oligopeptide import across plasma membrane
Genes: SLC15A1, SLC15A2, SLC15A3, SLC15A4

## amino acid import
The directed movement of amino acids into a cell or organelle. (Gene Ontology, GO_0043090)
Genes: SH3BP4, SLC38A1, SLC38A2

## tRNA acetylation
Genes: NAT10

## cysteine biosynthetic process via cystathionine
Genes: VSIG2

## interleukin-5-mediated signaling pathway
A series of molecular signals initiated by the binding of interleukin-5 to a receptor on the surface of a cell, and ending with regulation of a downstream cellular process, e.g. transcription. (Gene Ontology, GO_0038043)
Genes: CSF2RB, IL5, IL5RA, JAK2, LYN, STAT5A

## cellular response to triacyl bacterial lipopeptide
Any process that results in a change in state or activity of a cell (in terms of movement, secretion, enzyme production, gene expression, etc.) as a result of a triacylated bacterial lipopeptide stimulus. (Gene Ontology, GO_0071727)
Genes: NDUFA2, TLR1, TLR2

## regulation of acetylcholine uptake
Genes: SLC17A8

## glucosylceramide metabolic process
The chemical reactions and pathways involving glucosylceramides, any compound formed by the replacement of the glycosidic hydroxyl group of a cyclic form of glucose by a ceramide group. They are neutral glycolipids containing equimolar amounts of fatty acid, glucose, and sphingosine or a sphingosine derivative. (Gene Ontology, GO_0006678)
Genes: FA2H, GBA1, GBA2, GBA3, UGCG

## negative regulation of meiotic cell cycle
Any process that stops, prevents or reduces the rate or extent of progression through the meiotic cell cycle. (Gene Ontology, GO_0051447)
Genes: DMRT1, DUSP12, FBXO43, FBXO5, NANOS2, NPPC

## mesendoderm migration
Genes: APELA

## positive regulation of cell killing
Any process that activates or increases the frequency, rate or extent of cell killing. (Gene Ontology, GO_0031343)
Genes: MAPK8, NANOS2, ZNF395

## regulation of metanephros size
Any process that modulates the size of a metanephric kidney. (Gene Ontology, GO_0035566)
Genes: PAX2

## forebrain neuroblast division
The division of a neuroblast located in the forebrain. Neuroblast division gives rise to at least another neuroblast. (Gene Ontology, GO_0021873)
Genes: DCT, FGFR2

## negative regulation of cAMP/PKA signal transduction
Genes: PKIA, PRKAR1A, PRKAR1B, PRKAR2A, PRKAR2B

## adenine metabolic process
The chemical reactions and pathways involving adenine, 6-aminopurine, one of the five main bases found in nucleic acids and a component of numerous important derivatives of its corresponding ribonucleoside, adenosine. (Gene Ontology, GO_0046083)
Genes: GART

## peptidyl-lysine glutarylation
Genes: KAT2A

## negative regulation of serotonin secretion
Any process that stops, prevents, or reduces the frequency, rate or extent of the regulated release of serotonin. (Gene Ontology, GO_0014063)
Genes: HTR1B, LILRB1

## deoxyribonucleoside metabolic process
The chemical reactions and pathways involving any one of a family of organic molecules consisting of a purine or pyrimidine base covalently bonded to a sugar deoxyribose (a deoxyribonucleoside). (Gene Ontology, GO_0009120)
Genes: DERA, DGUOK

## regulation of cristae formation
Genes: ADCK1, CHCHD10, MICU1, OMA1, PINK1

## embryonic lung development
The process occurring during the embryonic phase whose specific outcome is the progression of the lung over time, from its formation to the mature structure. (Gene Ontology, GO_1990401)
Genes: PDGFA, TBX4

## positive regulation of NAD(P)H oxidase activity
Any process that activates or increases the activity of the enzyme NAD(P)H oxidase. (Gene Ontology, GO_0033864)
Genes: RFK

## sperm DNA decondensation
Genes: TNP1

## cranial suture morphogenesis
The process in which any suture between cranial bones is generated and organized. (Gene Ontology, GO_0060363)
Genes: MSX2, TWIST1

## myofibroblast differentiation
Genes: TGFB1, TGFBR1

## positive regulation of metanephros development
Any process that increases the rate, frequency or extent of metanephros development. Metanephros development is the process whose specific outcome is the progression of the metanephros over time, from its formation to the mature structure. The metanephros is an organ that filters the blood and excretes the end products of body metabolism in the form of urine. (Gene Ontology, GO_0072216)
Genes: PAX2, RET

